Set: PMC8756151-icu-63-107-s004.xls-up-regulated Overlapped-Genes Proteins
Species: Homo sapiens
Database: Enrichr library Rummagene signatures
Study: PMC8756151
Set type: gene sets mined from supplementary tables of open-access papers
Resource: https://rummagene.com/

Labelled up (659):
ABCA1, ABCB6, ABCC3, ABCD1, ABCG1, ABI3, ABLIM3, ACAN, ACAP1, ACLY, ADA, ADAMTS7, ADAP2, ADD2, ADSS1, AFAP1L1, AHNAK2, AIF1, AKNA, ALDH1L2, ALDH3B1, ALDOA, ALDOC, ALOX5, ALOX5AP,
ALPK2, ANGPT2, ANGPTL2, ANGPTL4, ANK1, ANKZF1, ANO1, ANXA1, ANXA4, AOAH, AP3S1, APBB1IP, APOBEC3B, APOBEC3D, APOBEC3F, APOBEC3G, APOBEC3H, APOL1, APOL2, ARHGAP15, ARHGAP22, ARHGAP25, ARHGAP30, ARHGAP42, ARHGAP9,
ARHGDIB, ARHGEF1, ARHGEF6, ARPC1B, ARRB2, ASAP1, ASPM, ATP11A, ATP2B2, AXL, B2M, BAX, BAZ1A, BCAT1, BHLHE41, BID, BIN2, BNIP3, BRCA2, BST2, BTK, BTNL9, C1QA, C1QB, C1QC,
C2, C3, C5AR1, CA9, CALB2, CAMK1D, CAMKK1, CARD11, CARD9, CASP1, CASP4, CASP5, CAV1, CAV2, CBR3, CCDC85B, CCDC88B, CCL5, CCM2, CCND1, CD14, CD163, CD180, CD2, CD200,
CD209, CD247, CD276, CD300A, CD33, CD36, CD38, CD3E, CD4, CD40, CD44, CD48, CD5, CD53, CD70, CD74, CD84, CD8A, CDH13, CDH5, CDH6, CDK18, CDKN2A, CDKN2C, CEBPA,
CEBPB, CENPE, CENPF, CEP55, CGREF1, CHEK2, CLEC14A, CLIC3, CLK4, CLRN3, COL1A1, COL1A2, COL23A1, COL3A1, COL5A1, COL5A2, COL5A3, COL6A1, COL6A2, COL6A3, COL8A1, CORO1A, CORO1C, CORO7, COXFA4L2,
CP, CRIP1, CRYBB1, CSF1R, CSNK1E, CSPG4, CSTA, CTHRC1, CTSW, CYBA, CYBB, CYGB, CYP2J2, CYRIA, CYTH4, DARS1, DCLK1, DDB2, DDX41, DEF6, DEGS1, DGKA, DGKZ, DOCK10, DOCK2,
DOCK8, DOK1, DOK2, DOK3, DPP9, DPYSL3, DYSF, ECSCR, EFHD2, EFNA1, EGFR, EHBP1L1, EHD2, EIF4EBP1, EIF4EBP3, ELMO1, EMILIN2, ENO2, ENPP2, ENPP3, ESM1, ETS1, EVI2B, EVL, EXOSC5,
F2, FABP5, FABP5P3, FABP6, FABP7, FADS3, FANCI, FAP, FAS, FBXL8, FBXO17, FCER1G, FCGR1A, FCGR1BP, FCGR2A, FCGR2B, FCGR2C, FCGR3A, FCGR3B, FCHSD1, FCN1, FCN2, FDXR, FERMT3, FGD2,
FHL1, FHOD1, FKBP10, FKBP11, FLI1, FLT1, FMNL1, FMNL3, FN1, FOLR2, FOLR3, FSCN1, FSTL1, FZD1, GAL3ST4, GAPDH, GBP1, GBP2, GBP3, GBP5, GIMAP4, GIMAP7, GIT2, GJA1, GLIPR1,
GLIPR2, GMFG, GMIP, GPSM3, GRAMD1A, GRAMD4, GRAP, GRAP2, GRAPL, GRB10, GRK5, GYPC, GZMA, GZMB, GZMH, GZMK, H2AC18, H2AC19, HAPLN1, HAPLN3, HAUS7, HAVCR1, HAVCR2, HCK, HCLS1,
HECW2, HK2, HK3, HLA-DMA, HLA-DQA1, HLA-DQA2, HLA-DQB1, HLA-DQB2, HLA-DRA, HLA-DRB1, HLA-DRB3, HLA-DRB4, HLA-DRB5, HMCN1, HMOX1, HP, HPCAL1, HPR, HSD17B7, HSD3B7, HSPB2, HSPB8, HTATIP2, HVCN1, ICAM1,
IDO1, IFFO1, IFI30, IFI44, IGF2BP3, IGFBP3, IKBIP, IKZF1, IL16, IL4I1, INF2, INPP5D, INSR, IQGAP3, IRF4, IRF7, ISG15, ISG20, ITGA4, ITGA5, ITGAL, ITGAM, ITGAX, ITGB2, ITIH1,
ITIH4, JAK3, JPH2, KRT81, LAIR1, LAIR2, LAMA4, LAT2, LCAT, LCK, LCP1, LCP2, LDHA, LGALS1, LGALS4, LGALS9, LGALS9B, LGALS9C, LIG1, LILRA1, LILRA2, LILRA3, LILRA4, LILRA6, LILRB1,
LILRB2, LILRB5, LIMD2, LIPA, LMNB1, LOX, LOXL2, LOXL3, LPCAT1, LPIN3, LPXN, LRRC17, LRRC25, LSP1, LZTS1, MAP4K1, MAP4K4, MAP7D2, MAPK8IP3, MARCKS, MASP1, MCAM, MCM5, MCTP2, MEF2C,
MET, MICAL1, MICAL3, MICALL2, MIF, MKI67, MLKL, MMP14, MMP9, MNDA, MSR1, MT3, MYL4, MYO1F, MYO1G, MYO9B, N4BP2L1, NAIP, NCAPH, NCF1, NCF1B, NCF1C, NCF2, NCF4, NCKAP1L,
NDRG1, NEK6, NFKB2, NFKBIE, NMI, NNMT, NOL3, NOP16, NOTCH4, NOVA2, NRBP2, NRP1, NRP2, NT5DC3, NUDT1, NUPR1, OAS1, OAS2, OAS3, OASL, OGFR, OLFML2A, OLFML2B, OSMR, P2RX7,
P4HA1, P4HA2, P4HB, PAG1, PARVG, PCSK6, PDE1B, PDGFD, PDIA5, PDK1, PDLIM1, PECAM1, PFKP, PHKA2, PHLDA3, PIK3CG, PITPNC1, PLA2G7, PLAAT3, PLAUR, PLCB2, PLD4, PLEK, PLEKHF1, PLEKHG2,
PLEKHO1, PLEKHO2, PLIN2, PLOD1, PLOD2, PLOD3, PLVAP, PLXNC1, PLXND1, PML, PMM2, PNCK, PNMA2, POFUT4, POGLUT2, POSTN, PPP1R13L, PPP1R3G, PRAM1, PRDX4, PREX1, PREX2, PRF1, PROCR, PROS1,
PSMB10, PSMB8, PSMB9, PSTPIP1, PTPN7, PTPRC, PTPRCAP, PTPRE, PXDN, PYCARD, PYCR1, PYGL, PYHIN1, RAB24, RAB42, RAC2, RAP2B, RASA3, RASAL3, RASL12, RASSF2, RASSF5, RBCK1, RCN3, RCSD1,
REEP4, RELB, RGS10, RGS14, RGS19, RHBDF2, RHOG, RIN1, RIN3, RNASE2, RNASE3, RNF149, RNF166, RPL13, RPL18, RPL22L1, RPL28, RPL36, RPL36A, RPL37, RRAD, RUNX1, RUNX3, S100A3, S100A8,
S100A9, SACS, SAMHD1, SAP30, SASH3, SCARB1, SCARF1, SCD, SCGN, SDS, SEC61G, SEMA5B, SERPINA1, SERPINB9, SERPINE1, SERPINH1, SEZ6L2, SFXN3, SH2D1A, SH3BP1, SH3BP2, SH3GL1, SH3PXD2B, SH3RF3, SHANK3,
SHC1, SHROOM1, SIGLEC1, SIGLEC24P, SIGLEC6, SIGLECL1, SIPA1, SIPA1L2, SIRPA, SLC15A4, SLC16A1, SLC16A3, SLC1A4, SLC27A3, SLC2A1, SLC2A14, SLC2A3, SLC39A14, SLC43A3, SLC9A9, SLCO2B1, SLFN11, SLFN13, SNX10, SNX33,
SOD2, SPARC, SPARCL1, SPATA18, SPI1, SPN, SPON2, SPTA1, STAB1, STAMBPL1, STBD1, STC2, STEAP4, STK10, SULF1, SULT1A1, SULT1A2, SULT1A3, SULT1A4, SYNM, TACC3, TAP1, TAPBP, TBC1D10C, TBXAS1,
TCIRG1, TF, TGFB1, TGFBI, TGM2, THBS2, THBS3, THEMIS, TIPE2, TLR2, TLR3, TLR7, TMEM176A, TMSB10, TNFAIP2, TNFAIP3, TNFAIP6, TNFRSF14, TNIP1, TNK2, TOP2A, TP53I11, TPPP3, TPSAB1, TPSB2,
TPTEP2-CSNK1E, TRADD, TRAF3IP2, TRAF3IP3, TRIM9, TRIP13, TRPV2, TSPAN4, TUBA1B, TUBA8, TUBB6, TYMP, TYROBP, UBE2L6, UHRF1, UNC13D, UNC5B, VAMP5, VAV1, VCAM1, VCAN, VEGFA, VIM, VSIG4, VWA1,
VWF, WAS, WDFY4, WIPF1, XAF1, YEATS2, ZAP70, ZNF276, ZNF395
